MP_OVARIAN_FOLLICULAR_CYST
Mus musculus, MSigDB 2026.2.Mm, Mammalian Phenotype Ontology

presence of one or more fluid-filled membranous sacs arising when ovarian follicles fail to rupture during ovulation

Exact source: MP:0009444

Members (7):
- Adrm1 (adhesion regulating molecule 1 26S proteasome ubiquitin receptor)
- Esr1 (estrogen receptor 1 (alpha))
- Cdh5 (cadherin 5)
- Cyp19a1 (cytochrome P450, family 19, subfamily a, polypeptide 1)
- Six6 (sine oculis-related homeobox 6)
- Tbpl2 (TATA box binding protein like 2)
- Hsf2 (heat shock factor 2)
